allyl disulfide
Homo sapiens, Harmonizome dataset CTD Gene-Chemical Interactions

Link: http://ctdbase.org/detail.go?type=chem&acc=C513805
Set type: chemical
Association: gene-chemical associations by manual literature curation
Measurement: association by literature curation

Genes (10):
DIABLO, BIRC3, BIRC5, BAX, CASP4, XIAP, CASP9, MAPK8, CAST, CASP3
